GGCX
Homo sapiens, miEAA, NPInter mature

microRNAs (52):
hsa-miR-548x-3p hsa-miR-6866-3p hsa-miR-106a-3p hsa-miR-23c hsa-miR-1305 hsa-miR-320c hsa-miR-4251 hsa-miR-33a-3p hsa-miR-335-3p hsa-miR-130a-3p hsa-miR-519d-3p hsa-miR-369-3p hsa-miR-607 hsa-miR-502-3p hsa-miR-138-2-3p hsa-miR-652-3p hsa-miR-526b-3p hsa-miR-320b hsa-miR-516a-3p hsa-miR-3123 hsa-miR-3189-3p hsa-miR-516b-3p hsa-miR-23b-3p hsa-miR-1306-3p hsa-miR-874-3p
hsa-miR-500b-5p hsa-miR-382-3p hsa-miR-580-3p hsa-miR-20b-3p hsa-miR-338-3p hsa-miR-23a-3p hsa-miR-520f-3p hsa-miR-149-3p hsa-miR-3064-5p hsa-miR-153-3p hsa-miR-17-3p hsa-miR-659-3p hsa-miR-320d hsa-miR-188-3p hsa-miR-4429 hsa-miR-93-3p hsa-miR-4326 hsa-miR-374b-3p hsa-miR-320a-3p hsa-miR-106b-3p hsa-miR-362-3p hsa-miR-205-3p hsa-miR-218-1-3p hsa-miR-532-3p hsa-miR-374a-3p
hsa-miR-6504-5p hsa-miR-20a-3p
